mechanoreceptor activity
Sus scrofa, Gene Ontology annotations

Combining with a mechanical force and transmitting the signal from one side of the membrane to the other to initiate a change in cell activity or state as part of signal transduction.

Identifier: GO:0140897
Parent terms: is a transmembrane signaling receptor activity
Aspect: molecular function
Evidence codes: IEA electronic annotation

Genes annotated directly (1):
- APLNR (apelin receptor): enables, IEA
